Organism: Homo sapiens
Source: ChEA3 tissue library, colon
Content: genes co-expressed with the factor in samples of this tissue

Co-expressed genes (300):
HJURP, SP9, DMRTA2, AC012512.1, EEF1A2, CNOT9, DNMT3B, LARGE2, TRIP13, NUF2, HTR2C, CCT3, NXF2, TEDC2, LHX1, NXF2B, CALML3, PAK6, SPAG5, SLC16A8, SCGB1D2, GAL, DLX5, GAMT, DTYMK,
NTF4, KNSTRN, MCM10, OBP2B, CDC20, CCT5, TROAP, KPNA2, CPSF4L, OTX1, CALML6, PPP2R2C, CBX2, ZWINT, KRT6A, DLGAP1, TENT5D, MSLNL, RP11-627D16.2, TMEM221, DHFR, INHBB, SKA3, CDK1, DBNDD1,
PLEKHN1, AC119403.1, GINS2, H2BC14, CDC6, NKD2, AC023347.2, RP11-562I5.1, KIFC1, SUPT4H1, CHAF1A, DNMT1, EME1, TP73, CEP72, KIF18B, PRMT1, TSPAN5, UBE2S, PAICS, H1-9P, ZNF503, NME1, CCNA2, PWWP3B,
MSL3B, NUP155, GINS4, ILF2, CACYBP, FARSA, ADAMTSL5, RP11-432M8.19, FGF19, CA8, PLK1, RBM8A, VARS1, AMH, CPNE7, PFAS, RCC1, FOXC1, MAD2L1, NUCLEOLIN, CPLX1, KREMEN1, KIF20A, MRPL58, CDC45,
NOC2L, CCNF, POMGNT2, PKMYT1, CCDC137, RP11-129B9.2, UNC13A, MORC1, NUP93, ASPSCR1, RP11-432M8.21, CCT7, ASIC3, RAC3, MYBL2, KPNB1, THOC3, PELP1, PA2G4, NUP85, PIMREG, PTMA, ESPL1, SUMO2, TCOF1,
GTSE1, BIRC5, GPS1, IGF2BP3, ASIC1, CPLX2, BOP1, GTPBP3, SET, RUVBL2, NKD1, TNNT1, PRMT5, TACC3, AC016717.1, FBXL16, CIT, NMT1, ASPNAT, BUB3, H3C11, ASF1B, THOP1, TIPIN, FANCG,
NMU, RP1-81D8.4, KRT10-AS1, HROB, KIF2C, RNASEH2A, GRWD1, PYCR1, HSPA8, CFAP46, TUBG1, RFWD3, UTP4, DNAH9, NCAPH, KHSRP, IPO4, DLX6, TIMM50, PSMD3, NACC1, TRIM28, XRCC5, GPATCH4, HES6,
NCAPG, POLD1, KREMEN2, NPM2, SNRPB, MRPL38, PERM1, EIF4A1, SLC25A22, CGB7, ISYNA1, PTTG1, H2AZ1, MCM6, NUP188, PLAC8L1, CDCA2, ONECUT3, GEMIN4, BUB1, DHX30, CAD, MRTO4, RRP1, CDR2L,
CDK2, HNRNPL, UCK2, KIF23, NOP2, OBP2A, TOMM22, EXOSC4, MAPK12, PRC1, EIF5A, MCM3, COPS8, ACP4, CDT1, MCIDAS, SERF1AP1, MRPS23, EMC8, ANKRD19P, TPX2, MCM5, TUBA1B, STIP1, RCC2,
CDCA5, MEN1, ARHGEF19, PTH2, TGIF1, UHRF1, RECQL4, DMKN, EBNA1BP2, CGB2, RUMY4, RP11-315O8.1, POLR3G, TNPO2, TYMS, CDCA8, PRR11, FTSJ3, EIF5AL1, H2AC16, DTL, FOXD4, HAGHL, DNAAF3, NKX2-8,
SNAPC4, POP7, GTPBP4, RP11-564D11.3, NME1P1, DBF4B, PRAME, ZNF280A, NUDT5, PMPCA, RPS26P8, ATAD3A, FRMD5, PPP1R1C, NEK2, RAD54L, MCM2, ACD, RP11-381E24.4, GCSH, MPP3, WDR75, MRPL9, IRX4, PRB3,
BCL2L12, RUVBL1, FIRRM, EFTUD2, KCNH3, ALYREF, GSTT2, FAAHP1, CRLF1, WDR62, TARS1, FANCI, GTF3C1, HOXC9, UTP18, ADSL, ALDH3A1, H4C14, CCDC43, LHFPL1, TOP2A, PPP5C, TRMT112, NOB1, CTU2

Transcription factor: NKX2-1 (NK2 homeobox 1)
